# Anastomotic Leak

Organism: Homo sapiens
Source: Rat Genome Database disease ontology annotations
Evidence codes: IDA direct assay

Breakdown of the connection and subsequent leakage of effluent (fluids, secretions, air) from a SURGICAL ANASTOMOSIS of the digestive, respiratory, genitourinary, and cardiovascular systems. Most common leakages are from the breakdown of suture lines in gastrointestinal or bowel anastomosis.

Genes annotated directly (1):
- EPO (erythropoietin): treatment, IDA PMID:22149012

Identifier: DOID:9006839
Synonyms: Anastomotic Leakage; Anastomotic Leakages; Anastomotic Leaks
Parent terms: is a Postoperative Complications
